Organism: Mus musculus
Source: miEAA, NPInter mature

microRNAs (2):
- mmu-miR-499-5p
- mmu-miR-340-5p

microRNA set: NONMMUG015874
